GO term: antigen processing and presentation of endogenous peptide antigen via MHC class I via ER pathway, TAP-dependent
Species: Rattus norvegicus
Database: Gene Ontology annotations
Description: The process in which an antigen-presenting cell expresses a peptide antigen of endogenous origin on its cell surface in association with an MHC class I protein complex following intracellular transport via a TAP-dependent ER pathway. The peptide is typically a fragment of a larger endogenous protein which has been degraded within the cell and becomes associated with the MHC class I molecule in the ER following TAP-dependent transport from the cytosol. Class I here refers to classical class I molecules.
Identifier: GO:0002485
Synonyms: endogenous peptide antigen processing and presentation via MHC class I via ER pathway, TAP-dependent; TAP-dependent antigen processing and presentation of endogenous peptide antigen via MHC class I via ER pathway; TAP-dependent endogenous peptide antigen processing and presentation via MHC class I via ER pathway
Parent terms: is a antigen processing and presentation of endogenous peptide antigen via MHC class I via ER pathway
Aspect: biological process
Evidence codes: ISO sequence orthology

Genes annotated directly (2):
- RT1-CE16 (RT1 class I, locus CE16): involved in, ISO
- Tap2 (transporter 2, ATP binding cassette subfamily B member): acts upstream of or within, ISO
